PMC2891859__F1
Homo sapiens, Harmonizome dataset PFOCR Pathway Figure Associations 2024

General overview of BDNF and GDNF signaling mechanisms (Pathway Figure Optical Character Recognition, )

Study: PMC2891859
Link: https://pfocr.wikipathways.org/figures/PMC2891859__F1.html
Set type: pathway
Association: protein-pathway associations extracted from figures in published literature
Measurement: association by literature curation

Genes (7):
BCL2 RHO BDNF RET FYN GDNF GFRA1
